Organism: Homo sapiens
Source: Harmonizome dataset GO Biological Process Annotations 2025
Set type: biological process
Association: gene-biological process associations from curated gene annotations
Measurement: association by literature curation

Genes (7):
AKIRIN1, ITGB1BP1, MEGF10, MSTN, ROCK1, SIX1, THBS4

Gene set: myoblast migration
The orderly movement of a myoblast from one site to another, often during the development of a multicellular organism. A myoblast is a cell type that, by fusion with other myoblasts, gives rise to the myotubes that eventually develop into skeletal muscle fibers. (Gene Ontology, GO_0051451)
Link: http://amigo.geneontology.org/amigo/term/GO:0051451
